Organism: Xenopus tropicalis
Source: Gene Ontology annotations
Aspect: biological process
Evidence codes: IBA biological aspect of ancestor

Genes annotated directly: involved in, IBA (6):
unc13a rims3 rims1 unc13c rims2 unc13b

GO term: obsolete synaptic vesicle docking
OBSOLETE. The initial (indirect) attachment of a synaptic vesicle membrane to the presynaptic active zone membrane, mediated by proteins protruding from the membrane and proteins of the presynaptic active zone cytoplasmic component. Synaptic vesicle tethering is the first step in this process.
Identifier: GO:0016081
